metencephalon marginal layer
Mus musculus, Alliance of Genome Resources curated wild-type expression

Identifier: EMAPA:36713
Parent terms: is a hindbrain marginal layer; part of metencephalon lateral wall
Aspect: anatomical structure

Genes expressed here (1):
- Gap43 (growth associated protein 43): (TS18, RNA in situ) PMID:12106019; (TS18, immunohistochemistry) PMID:12106019
